GRAMD1A (Homo sapiens): relations recorded in curated interaction databases

GRAMD1A interacts with ACP3 (BioGRID) [PMID 28675297]; ACVR1 (IntAct/BioGRID) [PMID 26186194, 28514442, 33961781]; ADGRG5 (IntAct/BioGRID) [PMID 28514442, 33961781]; AKAP1 (BioGRID) [PMID 34079125]; ARF6 (BioGRID) [PMID 34079125]; ARMC8 (BioGRID) [PMID 29911972]; ATP2A1 (BioGRID) [PMID 34079125]; BCAP31 (BioGRID) [PMID 34079125]; C3orf52 (BioGRID) [PMID 33961781]; CALM1 (BioGRID) [PMID 33961781, 35271311]; CALM2 (BioGRID) [PMID 33961781, 35271311]; CALM3 (BioGRID) [PMID 33961781, 35271311]; CALML3 (BioGRID) [PMID 33961781]; CALML6 (BioGRID) [PMID 33961781]; CALR3 (BioGRID) [PMID 34079125]; CAMK2A (IntAct/BioGRID) [PMID 32707033]; CANX (IntAct/BioGRID) [PMID 29568061]; CCNF (BioGRID) [PMID 36114006]; CCR1 (IntAct/BioGRID) [PMID 28298427]; CD3E (BioGRID) [PMID 33961781]; CD74 (IntAct/BioGRID) [PMID 30833792]; CD79B (IntAct/BioGRID) [PMID 28514442, 33961781]; CHRNA3 (IntAct/BioGRID) [PMID 28514442, 33961781]; CHRNA4 (BioGRID) [PMID 33961781]; CHRNA9 (IntAct/BioGRID) [PMID 26186194, 28514442, 33961781].
GRAMD1A interacts with CHRNB2 (BioGRID) [PMID 33961781]; CHRNB4 (BioGRID) [PMID 33961781]; CKAP4 (BioGRID) [PMID 34079125]; CLRN2 (BioGRID) [PMID 33961781]; CNGA4 (BioGRID) [PMID 33961781]; COPA (BioGRID) [PMID 35271311]; COPB2 (BioGRID) [PMID 35271311]; COPE (BioGRID) [PMID 35271311]; COPG1 (BioGRID) [PMID 35271311]; COPZ1 (BioGRID) [PMID 35271311]; COX4I1 (BioGRID) [PMID 34079125]; CSNK2A1 (IntAct/BioGRID) [PMID 32707033, 35271311]; CSNK2A2 (IntAct/BioGRID) [PMID 32707033, 35271311]; CTDNEP1 (IntAct/BioGRID) [PMID 27880917]; CTXN1 (BioGRID) [PMID 33961781]; CXADR (BioGRID) [PMID 34079125]; DERL1 (BioGRID) [PMID 34079125]; DNAJB11 (BioGRID) [PMID 33957083]; DNAJB12 (BioGRID) [PMID 33957083]; DNAJB14 (BioGRID) [PMID 33957083]; DNAJC1 (BioGRID) [PMID 33957083]; DNAJC10 (BioGRID) [PMID 33957083]; DNAJC14 (BioGRID) [PMID 33957083]; DNAJC16 (BioGRID) [PMID 33957083]; DNAJC18 (BioGRID) [PMID 33957083].
GRAMD1A interacts with DNAJC25 (BioGRID) [PMID 33957083]; DNAJC3 (BioGRID) [PMID 33957083]; DNAJC30 (BioGRID) [PMID 33957083]; DNAJC5 (BioGRID) [PMID 33957083]; DNAJC7 (BioGRID) [PMID 33957083]; ECEL1 (BioGRID) [PMID 33961781]; EMD (BioGRID) [PMID 34079125]; ENTREP1 (BioGRID) [PMID 26186194]; EPHA8 (IntAct/BioGRID) [PMID 35384245]; ERGIC2 (BioGRID) [PMID 34079125]; EVA1B (BioGRID) [PMID 33961781]; FHIP2B (IntAct) [PMID 34882091]; FKBP8 (BioGRID) [PMID 32877691]; GABRE (IntAct/BioGRID) [PMID 26186194, 28514442, 33961781]; GATA4 (BioGRID) [PMID 35182466]; GINS2 (BioGRID) [PMID 33961781]; GJD3 (BioGRID) [PMID 34079125]; GMCL1 (IntAct/BioGRID) [PMID 25416956]; GP9 (BioGRID) [PMID 33961781]; GRAMD1B (IntAct/BioGRID) [PMID 28514442, 33961781]; GRAMD2B (IntAct/BioGRID) [PMID 26186194, 28514442, 33961781]; HAX1 (BioGRID) [PMID 32877691]; HMGN2 (IntAct/BioGRID) [PMID 30021884]; HSD17B11 (BioGRID) [PMID 34079125]; HSD3B7 (BioGRID) [PMID 34079125].
GRAMD1A interacts with HSPA13 (BioGRID) [PMID 33957083]; HSPA5 (BioGRID) [PMID 33957083]; HTR3A (IntAct/BioGRID) [PMID 28514442, 33961781]; HTR3C (IntAct/BioGRID) [PMID 26186194, 28514442]; INSR (IntAct/BioGRID) [PMID 35384245]; KCNE3 (BioGRID) [PMID 33961781]; KCNJ10 (BioGRID) [PMID 33961781]; KCNK16 (IntAct/BioGRID) [PMID 26186194, 28514442, 33961781]; LMBR1L (BioGRID) [PMID 31073040]; LNPK (BioGRID) [PMID 34079125]; LRP3 (BioGRID) [PMID 33961781]; LRRC59 (BioGRID) [PMID 34079125]; LSMEM2 (BioGRID) [PMID 33961781]; MAL (IntAct/BioGRID) [PMID 32296183]; MARCHF4 (BioGRID) [PMID 32614325]; MCOLN3 (IntAct/BioGRID) [PMID 26186194, 28514442, 33961781]; MRPL47 (BioGRID) [PMID 26186194]; MUSK (IntAct/BioGRID) [PMID 35384245]; NPC1 (BioGRID) [PMID 33144569]; NUP155 (BioGRID) [PMID 34079125]; OTULINL (BioGRID) [PMID 31056421]; P2RY6 (IntAct/BioGRID) [PMID 30833792]; PANX1 (BioGRID) [PMID 34079125]; PCDHB1 (BioGRID) [PMID 33961781]; PCDHB16 (IntAct/BioGRID) [PMID 28514442].
GRAMD1A interacts with PCDHB3 (BioGRID) [PMID 33961781]; PCDHB7 (IntAct/BioGRID) [PMID 28514442]; PCDHGB4 (IntAct/BioGRID) [PMID 28514442, 33961781]; PDIA4 (BioGRID) [PMID 34079125]; PIGH (BioGRID) [PMID 33961781]; PKD2L2 (BioGRID) [PMID 33961781]; PLEKHA4 (BioGRID) [PMID 31091453]; PREX2 (BioGRID) [PMID 33961781]; PRKACA (BioGRID) [PMID 33957083]; PTPN1 (BioGRID) [PMID 32877691]; PTPRN (IntAct/BioGRID) [PMID 27880917]; PTPRO (BioGRID) [PMID 28675297]; PTPRU (BioGRID) [PMID 28675297]; PXMP2 (BioGRID) [PMID 34079125]; RAB35 (BioGRID) [PMID 34079125]; RAB7A (BioGRID) [PMID 34432599]; REEP5 (BioGRID) [PMID 34079125]; RHBDD1 (BioGRID) [PMID 31177093]; RHOA (BioGRID) [PMID 31871319]; RHOT2 (BioGRID) [PMID 32877691]; RIGI (BioGRID) [PMID 32513696]; RMDN3 (BioGRID) [PMID 32877691]; RNF4 (BioGRID) [PMID 29180619]; ROS1 (IntAct/BioGRID) [PMID 35384245]; RPN1 (BioGRID) [PMID 34079125].
GRAMD1A interacts with RPN2 (BioGRID) [PMID 34079125]; RPS6KA3 (IntAct/BioGRID) [PMID 32707033]; SEC61B (BioGRID) [PMID 34079125]; SEC62 (BioGRID) [PMID 34079125]; SEC63 (BioGRID) [PMID 33957083]; SSR1 (BioGRID) [PMID 34079125]; ST14 (BioGRID) [PMID 33961781]; ST7 (BioGRID) [PMID 29395067]; STIM1 (BioGRID) [PMID 34079125]; STX4 (BioGRID) [PMID 34079125]; STYK1 (IntAct/BioGRID) [PMID 32707033, 35384245]; SYNE3 (BioGRID) [PMID 34079125]; TCTN1 (IntAct/BioGRID) [PMID 26638075]; TCTN3 (IntAct/BioGRID) [PMID 26638075]; TESK1 (IntAct/BioGRID) [PMID 32707033]; TEX28 (IntAct/BioGRID) [PMID 28514442]; TEX28P1 (IntAct/BioGRID) [PMID 28514442]; TEX28P2 (IntAct/BioGRID) [PMID 28514442]; TGOLN2 (BioGRID) [PMID 35696571]; TLR7 (BioGRID) [PMID 21988832]; TMEM30A (IntAct/BioGRID) [PMID 26186194, 28514442, 33961781]; TMPO (BioGRID) [PMID 34079125]; TMT1A (BioGRID) [PMID 34079125]; TMX1 (IntAct/BioGRID) [PMID 28514442, 33961781]; TNFSF13B (IntAct/BioGRID) [PMID 30833792].
GRAMD1A interacts with TPTE (BioGRID) [PMID 28675297]; TRIM67 (BioGRID) [PMID 36215168]; TTYH1 (BioGRID) [PMID 33961781]; UNC93B1 (IntAct/BioGRID) [PMID 30833792]; VAPA (BioGRID) [PMID 34079125]; VNN2 (IntAct/BioGRID) [PMID 28514442]; ZACN (IntAct/BioGRID) [PMID 26186194, 28514442]; ZDHHC12 (BioGRID) [PMID 33961781]; ZNRF4 (IntAct/BioGRID) [PMID 28514442, 32614325, 33961781].